Myopathic Ehlers-Danlos syndrome
Homo sapiens, Orphanet rare diseases and associated genes

A rare systemic disease characterized by congenital muscle hypotonia and/or muscle atrophy that improves with age, proximal joint contractures (knee, hip, elbow), and hypermobility of distal joints. Additional features include soft, doughy skin, atrophic scarring, delayed motor development, and myopathic findings in muscle biopsy. Abnormal craniofacial features have been reported in some patients. Molecular testing is obligatory to confirm the diagnosis.

Identifier: ORPHA:536516
Parent terms: is a Ehlers-Danlos syndrome; is a Congenital muscular dystrophy

Associated genes (1):
- COL12A1 (collagen type XII alpha 1 chain): disease-causing germline mutation(s), PMID:28306229 PMID:28306225
